Phenotype: abnormal cauda epididymis morphology
Species: Mus musculus
Database: Mouse Genome Informatics, Mammalian Phenotype annotations of single-gene genotypes
Description: any structural anomaly of the tail of the epididymis
Identifier: MP:0002662
Parent terms: is a abnormal epididymis morphology
Child terms with annotated genes: small cauda epididymis (1)

Genes whose perturbation gives this phenotype (35):
- Lancl1 (LanC (bacterial lantibiotic synthetase component C)-like 1): Lancl1<tm1.1Pfw>/Lancl1<tm1.1Pfw> PMID:35469022
- Wfdc15a (WAP four-disulfide core domain 15A): Wfdc15a<em1Ohbo>/Wfdc15a<em1Ohbo> PMID:39222051
- Rfx2 (regulatory factor X, 2 (influences HLA class II expression)): Rfx2<tm1.1Wrth>/Rfx2<tm1.1Wrth> PMID:26162102; Rfx2<tm1.2Wrth>/Rfx2<tm1.2Wrth> PMID:26162102
- Hoxa (homeobox A cluster): Hoxa<tm1.1Ssp>/Hoxa<tm1.1Ssp> PMID:23760953
- Zdhhc19 (zinc finger, DHHC domain containing 19): Zdhhc19<em1Mngx>/Zdhhc19<em1Mngx> PMID:34897408
- Lhcgr (luteinizing hormone/choriogonadotropin receptor): Lhcgr<tm1Zmlei>/Lhcgr<tm1Zmlei> PMID:12604639
- Slc4a2 (solute carrier family 4 (anion exchanger), member 2): Slc4a2<tm1Jmed>/Slc4a2<tm1Jmed> PMID:14673081
- Paip2 (polyadenylate-binding protein-interacting protein 2): Paip2<tm1.2Nso>/Paip2<tm1.2Nso> PMID:20739757
- Ash1l (ASH1 like histone lysine methyltransferase): Ash1l<Gt(AL0395)Wtsi>/Ash1l<Gt(AL0395)Wtsi> PMID:26333994
- Kpna6 (karyopherin subunit alpha 6): Kpna6<tm1Bdr>/Kpna6<tm1Bdr> PMID:34473250
- Lztfl1 (leucine zipper transcription factor-like 1): Lztfl1<tm1e(KOMP)Wtsi>/Lztfl1<tm1e(KOMP)Wtsi> PMID:34023333
- Spata6 (spermatogenesis associated 6): Spata6<tm1a(KOMP)Wtsi>/Spata6<tm1a(KOMP)Wtsi> PMID:25605924
- Ptp4a2 (protein tyrosine phosphatase 4a2): Ptp4a2<Gt(AQ0673)Wtsi>/Ptp4a2<Gt(AQ0673)Wtsi> PMID:24371141
- Baz1a (bromodomain adjacent to zinc finger domain 1A): Baz1a<tm1.1Sky>/Baz1a<tm1.1Sky> PMID:24244200
- Spag17 (sperm associated antigen 17): Spag17<tm1b(KOMP)Wtsi>/Spag17<tm1b(KOMP)Wtsi> PMID:29690537
- Iqcg (IQ motif containing G): Iqcg<tm1a(EUCOMM)Wtsi>/Iqcg<tm1a(EUCOMM)Wtsi> PMID:24849454
- Ccdc183 (coiled-coil domain containing 183): Ccdc183<em1Osb>/Ccdc183<em1Osb> PMID:37882665
- Pltp (phospholipid transfer protein): Pltp<tm1Jia>/Pltp<tm1Jia> PMID:16467369
- Orai1 (ORAI calcium release-activated calcium modulator 1): Orai1<Gt(XL922)Byg>/Orai1<Gt(XL922)Byg> PMID:26969191
- Adgrg2 (adhesion G protein-coupled receptor G2): Adgrg2<tm1Bend>/Y PMID:15367682
- Cfap43 (cilia and flagella associated protein 43): Cfap43<em1Fzh>/Cfap43<em1Fzh> PMID:28552195; Cfap43<em2Fzh>/Cfap43<em2Fzh> PMID:28552195
- Ahr (aryl-hydrocarbon receptor): Ahr<tm1.2Arte>/Ahr<tm1.2Arte> PMID:24174576
- Xkr8 (XK related 8): Xkr8<tm1.2Osa>/Xkr8<tm1.2Osa> PMID:31712393
- Cfap44 (cilia and flagella associated protein 44): Cfap44<em1Fzh>/Cfap44<em1Fzh> PMID:28552195
- Adam7 (a disintegrin and metallopeptidase domain 7): Adam7<tm1Tigm>/Adam7<tm1Tigm> PMID:26246218
- Ccdc38 (coiled-coil domain containing 38): Ccdc38<em1Cya>/Ccdc38<em1Cya> PMID:35587122
- Kmt2e (lysine (K)-specific methyltransferase 2E): Kmt2e<tm1Apa>/Kmt2e<tm1Apa> PMID:22069496
- Agbl5 (ATP/GTP binding protein-like 5): Agbl5<tm1.2Ics>/Agbl5<tm1.2Ics> PMID:30635446
- Tusc2 (tumor suppressor 2, mitochondrial calcium regulator): Tusc2<tm1Avi>/Tusc2<tm1Avi> PMID:28351997
- Gkap1 (G kinase anchoring protein 1): Gkap1<em1Feis>/Gkap1<em1Feis> PMID:31318116
- Rnf216 (ring finger protein 216): Rnf216<em1Lijd>/Rnf216<em1Lijd> PMID:33724554
- Fhl5 (four and a half LIM domains 5): Fhl5<tm1Saco>/Fhl5<tm1Saco> PMID:15247423
- Cfap157 (cilia and flagella associated protein 157): Cfap157<tm1d(EUCOMM)Hmgu>/Cfap157<tm1d(EUCOMM)Hmgu> PMID:27965440; Cfap157<tm1b(EUCOMM)Hmgu>/Cfap157<tm1b(EUCOMM)Hmgu> PMID:27965440
- H3f4 (H3.4 histone, cluster member): H3f4<em1Osb>/H3f4<em1Osb> PMID:28099840; H3f4<em1Aha>/H3f4<em1Aha> PMID:39624989
- Upk1a (uroplakin 1A): Upk1a<em2Mgef>/Upk1a<em2Mgef> PMID:36042152
